Compound: JNJ-39758979
Species: Homo sapiens
Database: DGIdb

Targets (4):
- HRH2 (histamine receptor H2): inhibitor; GuideToPharmacology
- HRH4 (histamine receptor H4): inhibitor; GuideToPharmacology
- HRH3 (histamine receptor H3): inhibitor; GuideToPharmacology
- HRH1 (histamine receptor H1): inhibitor; GuideToPharmacology
